# protease inhibitor complex

Organism: Mus musculus
Source: Gene Ontology annotations
Aspect: cellular component
Evidence codes: IEA electronic annotation; ISO sequence orthology

A heterodimeric protein complex that contains a protease inhibitor and a protease; formation of the complex inhibits protease activity.

Genes annotated directly (5):
- Xiap (X-linked inhibitor of apoptosis): part of, IEA; ISO
- Timp2 (tissue inhibitor of metalloproteinase 2): part of, ISO
- Casp1 (caspase 1): part of, ISO
- Casp7 (caspase 7): part of, ISO
- Mmp2 (matrix metallopeptidase 2): part of, IEA; ISO

Further genes annotated to more specific terms (10):
- Klk8 (kallikrein related-peptidase 8)
- Plat (plasminogen activator, tissue)
- Plau (plasminogen activator, urokinase)
- Serpina5 (serine (or cysteine) peptidase inhibitor, clade A, member 5)
- Serpinb6a (serine (or cysteine) peptidase inhibitor, clade B, member 6a)
- Serpinb6b (serine (or cysteine) peptidase inhibitor, clade B, member 6b)
- Serpinb6c (serine (or cysteine) peptidase inhibitor, clade B, member 6c)
- Serpinb6d (serine (or cysteine) peptidase inhibitor, clade B, member 6d)
- Serpinb6e (serine (or cysteine) peptidase inhibitor, clade B, member 6e)
- Serpine1 (serine (or cysteine) peptidase inhibitor, clade E, member 1)

Identifier: GO:0097179
Parent terms: is a peptidase inhibitor complex
Child terms with annotated genes: serine protease inhibitor complex (10)
